GO0010575 positive regulation vascular endothelial growth factor production
Mus musculus, miEAA, miRWalk GO mature

microRNAs (10):
- mmu-miR-199a-3p
- mmu-miR-1a-3p
- mmu-miR-181a-5p
- mmu-miR-340-5p
- mmu-miR-128-3p
- mmu-miR-122-5p
- mmu-miR-27b-3p
- mmu-miR-297a-5p
- mmu-miR-26a-5p
- mmu-miR-101a-3p
